Organism: Rattus norvegicus
Source: Gene Ontology annotations
Aspect: molecular function
Evidence codes: IBA biological aspect of ancestor; IDA direct assay; IEA electronic annotation; IMP mutant phenotype; ISO sequence orthology; ISS sequence or structural similarity; NAS non-traceable author statement; TAS traceable author statement

Genes annotated directly (22):
- Cacna2d2: enables, TAS PMID:12606261
- Cacna2d3: enables, TAS PMID:12606261
- Cacnb2: enables, IDA PMID:1370480; IEA
- Cacnb3: enables, IMP PMID:10666413; IDA (part of calcium ion transmembrane transport via high voltage-gated calcium channel) PMID:25527503; IEA
- Cacng1: enables, IMP PMID:9049149; ISS; IBA
- Cacng2: enables, NAS PMID:11738816
- Cacng4: enables, ISS; IEA; ISO
- Cacng6: enables, ISS; IBA; IEA; ISO
- Cacng7: enables, ISS; IEA; ISO
- Cacng8: enables, ISS; ISO
- Calm1 (calmodulin 1): enables, NAS PMID:12032157; IEA; ISO
- Calm2 (calmodulin 2): enables, NAS PMID:12032157; IEA; ISO
- Calm3 (calmodulin 3): enables, NAS PMID:12032157; IEA; ISO
- Gem (GTP binding protein overexpressed in skeletal muscle): enables, IBA; IEA
- Gnb2 (G protein subunit beta 2): enables, IMP PMID:10970423
- Hpcal4 (hippocalcin-like 4): enables, IDA PMID:16049183
- Nrxn1 (neurexin 1): enables, ISS; ISO
- Nrxn2 (neurexin 2): enables, ISS; ISO
- Rem1 (RRAD and GEM like GTPase 1): enables, IEA
- Stim1 (stromal interaction molecule 1): enables, IMP PMID:21541286; IEA; ISS; IBA; 1 more
- Stim2 (stromal interaction molecule 2): enables, IMP PMID:21541286; IEA; ISO
- Stimate (STIM activating enhancer): enables, ISS; IBA

Genes annotated directly: enables, IBA (7):
- Cabp1 (calcium binding protein 1)
- Cabp4 (calcium binding protein 4)
- Rem2 (RRAD and GEM like GTPase 2)
- Rrad
- Stac (SH3 and cysteine rich domain)
- Stac2 (SH3 and cysteine rich domain 2)
- Stac3 (SH3 and cysteine rich domain 3)

Genes annotated directly: enables, IEA; ISO (5):
- Cav3 (caveolin 3)
- Cacnb4
- Grm3 (glutamate metabotropic receptor 3)
- Grm2 (glutamate metabotropic receptor 2)
- Tspan13 (tetraspanin 13)

Genes annotated directly: enables, ISO (14):
- Nrxn3 (neurexin 3)
- Prkg1 (protein kinase cGMP-dependent 1)
- Atp2a3 (ATPase sarcoplasmic/endoplasmic reticulum Ca2+ transporting 3)
- Rasa3 (RAS p21 protein activator 3)
- Ywhae (tyrosine 3-monooxygenase/tryptophan 5-monooxygenase activation protein, epsilon)
- Fkbp1a (FKBP prolyl isomerase 1A)
- Pde4b (phosphodiesterase 4B)
- Grm7 (glutamate metabotropic receptor 7)
- Cacnb1
- Cabp2 (calcium binding protein 2)
- Atp2a2 (ATPase sarcoplasmic/endoplasmic reticulum Ca2+ transporting 2)
- Prkcb (protein kinase C, beta)
- Fkbp1b (FKBP prolyl isomerase 1B)
- Pde4d (phosphodiesterase 4D)

Further genes annotated to more specific terms (9):
Gstm2, Gstm7, Itpr1, Mcub, Micu1, Pacsin3, Slc30a1, Stx1a, Tnni3

GO term: calcium channel regulator activity
Modulates the activity of a calcium channel.
Identifier: GO:0005246
Parent terms: is a ion channel regulator activity
Child terms with annotated genes: calcium channel inhibitor activity (15)
